Organism: Mus musculus
Source: miEAA, GO Annotations indirect mature

microRNAs (30):
- mmu-miR-466i-3p
- mmu-miR-466e-5p
- mmu-miR-29a-3p
- mmu-miR-669f-3p
- mmu-miR-362-3p
- mmu-miR-466k
- mmu-miR-297b-3p
- mmu-miR-466p-5p
- mmu-miR-16-5p
- mmu-miR-466a-3p
- mmu-miR-467f
- mmu-miR-1187
- mmu-miR-1198-5p
- mmu-miR-467g
- mmu-miR-466i-5p
- mmu-miR-451a
- mmu-miR-466a-5p
- mmu-miR-335-3p
- mmu-miR-125a-5p
- mmu-miR-201-5p
- mmu-miR-22-3p
- mmu-miR-15a-5p
- mmu-miR-759
- mmu-miR-466d-3p
- mmu-miR-466l-5p
- mmu-miR-511-3p
- mmu-miR-146a-5p
- mmu-miR-466d-5p
- mmu-miR-329-3p
- mmu-miR-466e-3p

microRNA set: interleukin-12 production (GO:0032615)
